Organism: Mus musculus (genes given as human orthologs)
Source: Harmonizome dataset MPO Gene-Phenotype Associations
Set type: phenotype
Association: gene-phenotype associations from phenotyping studies of knockout mice
Measurement: association by various assays depending on phenotype

Genes (2172):
A2M, ABCA1, ABCA12, ABCA2, ABCA3, ABCA4, ABCA5, ABCA7, ABCB11, ABCB4, ABCC1, ABCC2, ABCC3, ABCC4, ABCC6, ABCC8, ABCC9, ABCD1, ABCD2, ABCG1, ABCG2, ABCG4, ABCG5, ABCG8, ABHD12,
ABHD5, ABI1, ACACB, ACADL, ACADM, ACADS, ACADVL, ACAN, ACD, ACE, ACE2, ACER1, ACHE, ACKR1, ACKR3, ACKR4, ACO1, ACOT11, ACOT13, ACOX1, ACP2, ACSBG1, ACSBG2, ACSL4, ACSS1,
ACTA1, ACTB, ACTN4, ACTR6, ACVR1, ACVR1B, ACVR2A, ACVR2B, ACVRL1, ADA, ADAM17, ADAM19, ADAMTS1, ADAMTS13, ADAMTS6, ADAR, ADCY10, ADCY3, ADCY6, ADCY8, ADCYAP1, ADCYAP1R1, ADD2, ADGRB1, ADGRF5,
ADGRG2, ADGRG6, ADGRL3, ADH7, ADIPOQ, ADIPOR1, ADIPOR2, ADK, ADM, ADORA1, ADORA2A, ADORA2B, ADORA3, ADRA1B, ADRA2A, ADRA2B, ADRB2, ADRM1, AEBP1, AFF3, AFP, AGA, AGAP2, AGER, AGL,
AGO1, AGO2, AGPAT2, AGPS, AGR2, AGRP, AGT, AGTR1, AGTR2, AGTRAP, AGXT, AGXT2, AHCYL1, AHNAK, AHR, AHSG, AIM2, AIP, AIRE, AK1, AKAP13, AKAP5, AKAP9, AKR1A1, AKR1B1,
AKR1C3, AKT1, AKT2, ALAS2, ALDH16A1, ALDH1A2, ALDH2, ALDH5A1, ALMS1, ALOX12, ALOX12B, ALOX5, ALOX5AP, ALOXE3, ALPI, ALPL, ALX1, ALX3, AMACR, AMER1, AMH, AMPD2, AMPD3, ANGPT2, ANGPTL2,
ANGPTL3, ANGPTL4, ANGPTL6, ANGPTL8, ANK1, ANKH, ANKRD11, ANKRD17, ANKRD26, ANKS1B, ANO1, ANO6, ANXA1, ANXA2, ANXA7, AP2A2, AP3B1, AP3D1, AP3S2, AP4E1, APBA1, APBA2, APBA3, APC, APEX1,
APLN, APLNR, APOA1, APOA2, APOA4, APOA5, APOB, APOBEC1, APOC1, APOC3, APOD, APOE, APOF, APOH, APOM, APRT, AQP1, AQP11, AQP12A, AQP2, AQP3, AQP4, AQP5, AQP7, AQP8,
AQP9, AR, ARF6, ARG1, ARG2, ARHGDIA, ARHGEF4, ARID1A, ARID2, ARID4A, ARID5A, ARID5B, ARNT2, ARPC1B, ARPC2, ARPC4, ARRB2, ARRDC3, ARSA, ARSB, ARSG, ARSK, ARX, ASAH1, ASAH2,
ASGR1, ASGR2, ASH1L, ASIP, ASL, ASNS, ASPM, ASS1, ATCAY, ATE1, ATF2, ATF4, ATG16L1, ATG3, ATG4B, ATG5, ATG7, ATMIN, ATN1, ATOH1, ATOX1, ATP11A, ATP11C, ATP12A, ATP1A1,
ATP2A1, ATP2A2, ATP2B2, ATP4A, ATP4B, ATP5F1A, ATP5IF1, ATP6V0A4, ATP6V1B1, ATP7A, ATP7B, ATP8A1, ATP8A2, ATP8B1, ATP8B2, ATXN1L, ATXN2, AURKB, AVP, AVPR1A, AVPR1B, AVPR2, AZGP1, AZIN2, B2M,
B4GALNT3, B4GALT1, B4GALT5, B9D1, B9D2, BABAM2, BACH2, BAD, BAG3, BAG4, BAG6, BAK1, BAZ1B, BBC3, BBS1, BBS12, BBS2, BBS4, BBS5, BCAT2, BCKDK, BCL11B, BCL2, BCL2L1, BCL2L11,
BCL2L12, BCL2L2, BCL3, BCL6, BCO1, BCO2, BCR, BCS1L, BDKRB2, BDNF, BGLAP, BHLHA15, BHMT, BICC1, BIRC6, BLOC1S1, BLOC1S4, BLOC1S5, BLOC1S6, BMAL1, BMP4, BPNT1, BRAF, BRD2, BRPF1,
BRS3, BSCL2, BSND, BSPRY, BSX, BTAF1, BTBD9, BTD, BTK, C1GALT1, C1orf198, C1QBP, C2CD3, C3, C3AR1, C4A, C5AR1, C5AR2, CA2, CA5A, CABP1, CACNA1A, CACNA1B, CACNA1D, CACNA1E,
CACNA1G, CACNA1S, CACNA2D2, CACNB3, CACNG3, CADPS2, CALCB, CALCRL, CALR, CAMKK2, CAND2, CAPN1, CAPN3, CAPRIN1, CAPZB, CARD11, CARD9, CARTPT, CASP12, CASP14, CASP4, CASP8, CASQ2, CASR, CAT,
CATSPER1, CAV1, CAV3, CAVIN1, CBFB, CBL, CBLIF, CBS, CBX1, CBX6, CBX7, CC2D2A, CCBE1, CCDC120, CCDC134, CCDC7, CCDC77, CCDC80, CCK, CCKAR, CCKBR, CCL13, CCM2, CCNI, CCR1,
CCR2, CCR3, CCR5, CCR6, CCS, CD14, CD151, CD19, CD1D, CD200, CD28, CD2AP, CD300LF, CD320, CD33, CD36, CD38, CD4, CD40, CD40LG, CD44, CD47, CD55, CD59, CD63,
CD81, CDH13, CDH2, CDH23, CDK4, CDK5, CDKAL1, CDKN1A, CDKN1B, CDKN1C, CDKN2C, CDKN2D, CDO1, CEACAM1, CEBPA, CEBPB, CEBPD, CEL, CELF6, CELSR1, CELSR3, CEP19, CERS1, CERS2, CERS3,
CERS6, CERT1, CES1, CFH, CFI, CFL1, CFLAR, CFTR, CGA, CGAS, CHAT, CHD2, CHD7, CHGA, CHGB, CHKA, CHKB, CHRD, CHRM1, CHRM3, CHRM5, CHRNA3, CHRNA4, CHRNA7, CHRNA9,
CHRNG, CHST10, CHST8, CHTOP, CHUK, CIAO2A, CIART, CIB2, CIDEA, CIDEB, CIDEC, CIITA, CINP, CIRSR, CISD2, CITED2, CKM, CLCA1, CLCN3, CLCN5, CLCN7, CLCNKB, CLDN1, CLDN16, CLDN2,
CLDN4, CLDN7, CLEC1B, CLEC2D, CLEC4D, CLEC4E, CLEC4G, CLEC7A, CLIC1, CLIC4, CLIP3, CLK1, CLN3, CLOCK, CLPS, CLU, CMTM6, CNMD, CNN1, CNOT3, CNR1, CNTNAP4, COL18A1, COL1A1, COL4A1,
COL4A3, COL4A4, COL4A5, COL5A3, COMT, COP1, COQ4, COQ9, CORIN, CORT, COX19, COX4I2, CP, CPAP, CPB2, CPE, CPEB3, CPS1, CPT1A, CPT1B, CPT1C, CR1L, CRB1, CRBN, CREB3L1,
CREB3L3, CREBBP, CRH, CRHR1, CRHR2, CRIM1, CRK, CRLF3, CRP, CRTC1, CRTC2, CRTC3, CRYM, CSF1, CSF1R, CSF2, CSF2RB, CSHL1, CSMD1, CSNK2A1, CSPG4, CTBS, CTF1, CTH, CTHRC1,
CTNNB1, CTNS, CTSA, CTSB, CTSC, CTSD, CTSE, CTSS, CTSV, CUL7, CUX1, CXADR, CXCL10, CXCL14, CXCL16, CXCL6, CXCR2, CXCR3, CXCR4, CYB561, CYB5R4, CYBA, CYBB, CYBRD1, CYFIP2,
CYLD, CYP11A1, CYP11B1, CYP11B2, CYP17A1, CYP19A1, CYP1A1, CYP1A2, CYP24A1, CYP26B1, CYP27A1, CYP27B1, CYP2E1, CYP46A1, CYP4A11, CYP4F12, CYP51A1, CYP7A1, CYP7B1, CYP8B1, CYS1, CYSLTR2, DAAM1, DAAM2, DACH1,
DAD1, DAGLA, DAGLB, DAO, DARS2, DBH, DBI, DBN1, DBNL, DBT, DBX1, DCTN1, DDAH1, DDC, DDHD1, DDIT3, DDO, DDOST, DDR1, DDR2, DDX20, DDX27, DECR1, DEGS1, DERL2,
DGAT1, DGAT2, DGKB, DGKZ, DHCR24, DHCR7, DHH, DHRS2, DHX58, DIAPH1, DIO1, DIO2, DIO3, DISC1, DISP1, DIXDC1, DKK3, DLG1, DLG2, DLG4, DLG5, DLK1, DLL1, DLL4, DLX2,
DMBX1, DMD, DMPK, DNAH11, DNAJC15, DNAJC19, DNAJC3, DNAJC5G, DNASE1, DNASE1L2, DNASE2B, DNM1L, DNMT3L, DOCK1, DOCK7, DOK1, DOP1B, DOT1L, DPH1, DPP4, DPP9, DRD1, DRD2, DRD3, DRD4,
DSC1, DSEL, DSG4, DTNBP1, DTX1, DUOX2, DUSP1, DUSP4, DVL2, DVL3, DYNC2LI1, DYNLL1, DYSF, E2F1, E2F3, E2F4, E2F5, ECE1, ECEL1, ECI1, EDARADD, EDN1, EDN2, EDNRB, EFNB1,
EFNB2, EGFL7, EGFR, EGLN2, EGLN3, EGR1, EHD1, EHHADH, EIF2AK1, EIF2AK3, EIF2AK4, EIF2B5, EIF2S1, EIF4E2, EIF4EBP1, ELK3, ELK4, ELMO1, ELMOD1, ELN, ELOVL1, ELOVL2, ELOVL3, ELOVL4, ELOVL6,
ELP1, EMC10, EN1, EN2, ENG, ENPP1, ENPP2, ENPP7, ENTPD1, ENTPD5, EP300, EPAS1, EPB41, EPB41L5, EPB42, EPCAM, EPHA3, EPM2A, EPM2AIP1, EPO, EPOR, ERBB2, ERBB3, ERCC1, ERCC2,
ERCC5, ERCC6, ERCC8, ERF, ERFE, ERG, ERN1, ERO1B, ERRFI1, ESR1, ESR2, ESRRA, ESRRG, ETHE1, EXOC6, EYA1, EYA4, EZR, F10, F11, F13A1, F2, F2R, F2RL1, F2RL2,
F2RL3, F3, F5, F7, F8, F9, FA2H, FAAH, FABP1, FABP2, FABP3, FABP4, FABP5, FABP6, FABP7, FADS1, FADS2, FAH, FAIM, FAM117B, FAM20C, FAM3B, FAM53B, FANCL, FARSA,
FAS, FASLG, FBLN5, FBN1, FBXL3, FBXL5, FBXO11, FBXO7, FBXW7, FBXW8, FCER1A, FCER1G, FCER2, FCGR2B, FCGRT, FCMR, FECH, FEM1B, FERMT1, FERMT3, FES, FEZ1, FFAR1, FFAR2, FFAR3,
FFAR4, FGA, FGF10, FGF18, FGF21, FGF23, FGF8, FGF9, FGFR2, FGFRL1, FGG, FGL1, FGL2, FH, FHL1, FHOD3, FKBP1A, FKBP1B, FKBP4, FKBP5, FKBP8, FKRP, FLG, FLNA, FLRT2,
FLT3, FLT4, FLVCR1, FN1, FN3K, FNIP1, FOLR1, FOS, FOSL2, FOXA1, FOXA2, FOXC1, FOXC2, FOXE1, FOXF2, FOXG1, FOXH1, FOXI1, FOXL2, FOXM1, FOXN1, FOXO1, FOXO3, FOXP1, FOXP2,
FOXP3, FOXS1, FPGS, FRK, FSHB, FSHR, FST, FSTL1, FSTL3, FTH1, FTO, FUZ, FXN, FXYD4, FYN, FZD3, FZD4, G0S2, G6PC1, G6PC2, G6PC3, GAA, GAB1, GABBR1, GAD1,
GAD2, GADD45A, GAL, GALC, GALK1, GALNS, GALNT1, GALNT3, GALP, GALR3, GALT, GAMT, GAR1, GAS6, GAST, GATA1, GATA2, GATA3, GATA4, GATM, GBA1, GBA2, GBE1, GBP5, GBX2,
GC, GCDH, GCG, GCGR, GCK, GCKR, GCLM, GCM2, GCNT2, GCNT4, GDF15, GDF3, GDF9, GEM, GFAP, GFI1B, GFM1, GGA1, GGA2, GGA3, GGT1, GHR, GHRH, GHRHR, GHRL,
GHSR, GIMAP1-GIMAP5, GIMAP6, GIPC1, GIPR, GIT1, GIT2, GJA1, GJA5, GJB1, GJB2, GJB6, GJD2, GLDC, GLG1, GLI2, GLI3, GLIS2, GLIS3, GLMN, GLMP, GLP1R, GLRB, GLRX3, GLUD1,
GNA11, GNAI2, GNAO1, GNAQ, GNAS, GNAZ, GNB1L, GNE, GNG3, GNG7, GNGT1, GNMT, GNPAT, GNPTAB, GNRH1, GNRHR, GOLM1, GP1BA, GP1BB, GP5, GP6, GPAM, GPBAR1, GPC3, GPC5,
GPD2, GPER1, GPI, GPIHBP1, GPR107, GPR12, GPR183, GPR21, GPR22, GPR26, GPR3, GPR37, GPR39, GPR4, GPR50, GPR68, GPRC5C, GPRC6A, GPSM1, GPX1, GPX3, GRB10, GRB14, GRB2, GREM1,
GRHL3, GRHPR, GRIA1, GRID2, GRIN1, GRIN2D, GRIP1, GRK2, GRK5, GRM1, GRM2, GRM8, GSE1, GSK3A, GSK3B, GSN, GSTA4, GSTK1, GSTM5, GSTZ1, GSX2, GTF2IRD1, GTPBP2, GUCA2B, GUCY1A1,
GUCY1B1, GUCY2C, GUSB, GYS1, GYS2, H6PD, HADH, HADHA, HADHB, HAL, HAMP, HAND1, HAND2, HAP1, HAS2, HBA1, HBP1, HCAR1, HCAR2, HCK, HCN4, HCRT, HCST, HDAC2, HDAC7,
HDC, HDGFL2, HEG1, HELLS, HEPH, HERPUD1, HEXB, HEY2, HFE, HGD, HHAT, HHEX, HIF1A, HIF1AN, HIKESHI, HINT1, HIPK2, HIPK3, HIRA, HJV, HK1, HLA-DQB1, HLA-G, HLTF, HLX,
HMBS, HMGA1, HMGA2, HMGB1, HMGN1, HMGN3, HMGN5, HMOX1, HMOX2, HMX2, HMX3, HNF1A, HNF4A, HNF4G, HNRNPD, HOPX, HOXA1, HOXA13, HOXA5, HOXB4, HP, HP1BP3, HPD, HPGD, HPGDS,
HPN, HPRT1, HPS1, HPS3, HPS4, HPS5, HPX, HRAS, HRG, HRH1, HRH2, HRH3, HRH4, HSD11B1, HSD11B2, HSD17B4, HSD17B7, HSD3B7, HSPA1B, HSPA4L, HSPA5, HSPB8, HSPG2, HTR1A, HTR2C,
HTR3A, HTR4, HTR7, HTRA2, HTT, HYAL2, IAPP, ICA1, ICAM1, ICOS, ICOSLG, ID3, IDE, IDO1, IDUA, IER3, IFIH1, IFIT2, IFITM1, IFNAR1, IFNB1, IFNG, IFNGR1, IFT172, IFT20,
IFT25, IFT27, IFT38, IFT57, IFT80, IFT88, IGF1, IGF1R, IGF2, IGF2BP1, IGF2R, IGFBP3, IGFBP4, IGHG1, IGHMBP2, IKBKE, IKZF3, IL10, IL10RA, IL10RB, IL12A, IL12B, IL12RB1, IL12RB2, IL13,
IL13RA1, IL13RA2, IL17A, IL17RA, IL17RC, IL18, IL1A, IL1B, IL1R1, IL1RN, IL2, IL21, IL21R, IL22, IL23A, IL25, IL27, IL27RA, IL31RA, IL4, IL4R, IL5, IL6, IL6R, IL6ST,
ILDR1, ILDR2, ILF3, ILKAP, ING4, INHA, INHBA, INHBB, INHBC, INPP5D, INPP5K, INPPL1, INS, INSIG1, INSL5, INSM1, INSR, INTU, INVS, IP6K1, IQGAP2, IRAK2, IRAK4, IREB2, IRF1,
IRF3, IRF5, IRF7, IRS1, IRS2, IRS4, ITGA1, ITGA2, ITGA2B, ITGA3, ITGA7, ITGA9, ITGAD, ITGAL, ITGAM, ITGAV, ITGB1, ITGB2, ITGB3, ITGB4, ITGB5, ITGB8, IVNS1ABP, JAG2, JAK1,
JAK2, JAM3, JARID2, JMJD6, JUN, JUND, JUP, KAT6A, KCNA1, KCNA3, KCNA5, KCNA6, KCNAB2, KCNB1, KCNE2, KCNE3, KCNH2, KCNIP3, KCNJ1, KCNJ10, KCNJ11, KCNJ12, KCNJ16, KCNJ2, KCNJ6,
KCNJ9, KCNK1, KCNK3, KCNK5, KCNN4, KCNQ1, KCP, KCTD15, KDF1, KDM3A, KDM4C, KDM6A, KDM6B, KDM7A, KDM8, KEL, KHDRBS1, KIAA0586, KIF3A, KIF5A, KIF7, KIFAP3, KIFBP, KIRREL1, KISS1,
KISS1R, KIT, KITLG, KL, KLB, KLC2, KLF1, KLF15, KLF17, KLF3, KLF4, KLF7, KLKB1, KMO, KMT2A, KMT2B, KNG1, KPNA1, KPTN, KRAS, KRT1, KRT16, LAMA2, LAMA4, LAMA5,
LAMB2, LAMP2, LARGE1, LASP1, LAT, LAT2, LATS1, LATS2, LBP, LCAT, LCH, LCLAT1, LCMT1, LCP2, LDB3, LDHA, LDLR, LDLRAP1, LEP, LEPR, LEPROT, LGALS12, LGALS3BP, LGMN, LGR4,
LGR5, LHB, LHCGR, LHX2, LHX3, LHX4, LHX5, LHX9, LIAS, LIF, LIFR, LILRB4, LIN28A, LIN7C, LIPA, LIPC, LIPE, LIPG, LIPI, LIX1L, LMF1, LMNA, LMNB2, LNPEP, LNPK,
LOC102723475, LOC102724788, LONRF3, LORICRIN, LOX, LPAR1, LPAR3, LPAR4, LPCAT1, LPIN1, LPL, LRAT, LRIG1, LRP2, LRP4, LRP5, LRP6, LRPAP1, LRRC4C, LRRK1, LRRK2, LRRN3, LTA, LTB4R, LTB4R2,
LTBP1, LTF, LUZP1, LY6E, LYN, LYPD3, LYST, LYZ, LZTR1, M6PR, MACROD2, MAF, MAFA, MAFB, MAGED1, MAGEL2, MALRD1, MAN1A2, MAN2A1, MAN2B1, MAN2C1, MAOA, MAOB, MAP1B, MAP2K2,
MAP3K1, MAP3K14, MAP3K4, MAP3K7, MAPK1, MAPK10, MAPK13, MAPK14, MAPK6, MAPK7, MAPK8, MAPK8IP1, MAPK8IP3, MAPKAPK2, MAPKBP1, MAPRE3, MARCHF5, MARCHF7, MARCHF9, MARK2, MARK3, MARK4, MAS1, MAT1A, MAVS,
MB, MBD5, MBOAT4, MBOAT7, MBP, MBTPS1, MC2R, MC3R, MC4R, MC5R, MCAM, MCF2L, MCHR1, MCOLN1, MCU, MDK, MECOM, MECP2, MED1, MED11, MED31, MEFV, MEGF8, MEN1, MEP1A,
MEP1B, MERTK, MEX3C, MFAP2, MFSD2A, MGAM, MGAT2, MGAT4A, MGAT4B, MGAT5, MGAT5B, MGLL, MGMT, MGP, MGRN1, MIA2, MIA3, MIB1, MIB2, MIER1, MIF, MIGA2, MINDY1, MIR122, MIR184,
MIR192, MIR375, MIR378A, MITF, MKKS, MKS1, MLXIPL, MLYCD, MME, MMP17, MMP19, MMP9, MMUT, MN1, MOCS1, MOCS2, MOGAT2, MORF4L1, MPG, MPIG6B, MPL, MPST, MPV17, MPZL3, MRAP2,
MRC1, MRPL54, MRPS5, MRTFA, MRTFB, MSI1, MSRA, MST1R, MSTN, MSX1, MT-CO1, MT-ND6, MT3, MTA1, MTA2, MTA3, MTARC2, MTFMT, MTHFD1, MTHFR, MTHFS, MTM1, MTMR3, MTOR, MTR,
MTRF1L, MTRR, MTSS1, MTTP, MUC1, MUC2, MUC5AC, MUC5B, MUS81, MUSK, MYBBP1A, MYBPC3, MYC, MYCN, MYD88, MYG1, MYH11, MYH6, MYH9, MYL12A, MYL7, MYO10, MYO18B, MYO1E, MYO6,
MYO7A, MYOCD, MYOG, MYOZ1, MYSM1, NACA, NACAD, NAGA, NAGK, NAGS, NAMPT, NAPEPLD, NBEA, NBEAL2, NCEH1, NCF1, NCKAP1L, NCOA1, NCOA3, NCOA5, NCOA6, NCOR1, NCOR2, NDFIP2, NDN,
NDST1, NDST3, NDUFS3, NDUFS4, NDUFS6, NEDD4L, NEGR1, NEIL1, NEK1, NEK8, NENF, NEU1, NEU4, NEUROD1, NEUROG3, NF1, NFAT5, NFATC1, NFATC2IP, NFATC3, NFE2L2, NFIB, NFIL3, NFKB1, NFKBIA,
NFKBIB, NFKBIZ, NGF, NGFR, NHLH2, NHLRC1, NIPSNAP1, NKIRAS2, NKX2-1, NKX2-2, NKX2-3, NKX2-5, NKX3-1, NKX6-1, NKX6-3, NLN, NLRC3, NLRP1, NLRP12, NLRP3, NLRP6, NLRX1, NMBR, NMNAT1, NMU,
NMUR2, NNT, NOCT, NOD2, NODAL, NOG, NOS1, NOS2, NOS3, NOTCH2, NOTCH3, NOX1, NOX3, NPAS2, NPAS3, NPBWR1, NPC1, NPC1L1, NPC2, NPEPPS, NPHP3, NPHS1, NPHS2, NPL, NPPA,
NPR1, NPR2, NPR3, NPRL3, NPTN, NPY1R, NPY2R, NPY4R, NPY5R, NPY6RP, NQO1, NR0B1, NR0B2, NR1D1, NR1D2, NR1H2, NR1H3, NR1H4, NR1I2, NR1I3, NR2C2, NR2F2, NR3C1, NR3C2, NR4A2,
NR5A1, NR5A2, NRAS, NRCAM, NRG1, NSDHL, NSMAF, NSUN2, NT5E, NTF3, NTRK2, NTSR1, NUAK2, NUCB2, NUMB, NUP133, NUPR1, NXNL1, NXPH4, OASL, OAT, OCA2, OED, OGN, OIT3,
OLFM4, OLIG3, OLR1, OMA1, ONECUT1, OPA1, OPA3, OPN4, OPRK1, OPRL1, OPRM1, ORAI1, OSBPL8, OSMR, OSR1, OSTM1, OTC, OTX1, OTX2, OVOL1, OXCT1, OXGR1, P2RX4, P2RX6, P2RY1,
P2RY12, P2RY13, P2RY2, P4HTM, PABPC4, PACSIN1, PAFAH2, PAH, PAK1IP1, PAM, PANK1, PAPSS2, PARD3, PARG, PARK7, PARP1, PARVA, PARVB, PASK, PAX3, PAX6, PAX8, PBX1, PBX3, PCBD1,
PCCA, PCK1, PCMT1, PCSK1, PCSK2, PCSK9, PCTP, PCYT1B, PCYT2, PDC, PDCD1LG2, PDE10A, PDE3B, PDE4D, PDE6B, PDE8A, PDE8B, PDGFB, PDGFC, PDGFRA, PDGFRB, PDK4, PDLIM1, PDLIM3, PDLIM7,
PDPK1, PDPN, PDS5B, PDSS2, PDX1, PDYN, PDZK1, PECAM1, PELI1, PEMT, PEPD, PER2, PEX1, PEX11A, PEX11B, PEX2, PEX3, PEX7, PF4, PFKL, PFKM, PFN1, PGLYRP2, PGR, PHEX,
PHF14, PHF20, PHIP, PHKA1, PHOSPHO1, PHOX2A, PHOX2B, PHTF2, PHYH, PHYKPL, PI4K2A, PICALM, PIGR, PIK3C2A, PIK3CA, PIK3CB, PIK3CD, PIK3CG, PIK3R1, PIK3R2, PIKFYVE, PILRA, PILRB, PINK1, PIP4K2B,
PIP5K1C, PITPNA, PITPNM1, PITX2, PITX3, PKD1, PKD1L1, PKD2, PKDCC, PKLR, PKNOX1, PKP2, PLA2G10, PLA2G12B, PLA2G15, PLA2G1B, PLA2G2D, PLA2G3, PLA2G4A, PLA2G6, PLAGL2, PLAT, PLAU, PLAUR, PLCB3,
PLCD1, PLCE1, PLCG2, PLCL2, PLD1, PLD2, PLEK, PLEKHA1, PLEKHM2, PLG, PLIN1, PLIN2, PLIN4, PLIN5, PLK4, PLP1, PLPP1, PLPP3, PLSCR3, PLTP, PLVAP, PLXNB2, PLXND1, PMCH, PNKD,
PNLIP, PNLIPRP2, PNMT, PNN, PNP, PNPLA2, PNPLA8, PNRC2, PODXL, POLB, POLG, POMC, PON1, PON2, PON3, POR, POU1F1, POU2F2, POU3F1, POU3F3, POU4F3, PPARA, PPARD, PPARG, PPARGC1A,
PPARGC1B, PPIA, PPM1D, PPM1K, PPM1L, PPP1R13B, PPP1R13L, PPP1R3A, PPP1R3B, PPP1R3C, PPP3CA, PPP5C, PPT1, PRADC1, PRCP, PRDM4, PRDM6, PRDX1, PRDX2, PRDX6, PREP, PREX2, PRF1, PRKAA1, PRKAA2,
PRKAB1, PRKAB2, PRKACA, PRKAG1, PRKAG3, PRKAR2B, PRKCD, PRKCE, PRKCI, PRKCQ, PRKCZ, PRKDC, PRKG1, PRKN, PRL, PRLH, PRLHR, PRLR, PRMT1, PRMT3, PRNP, PROC, PROCR, PROKR1, PROKR2,
PROP1, PROS1, PROX1, PROZ, PRPSAP2, PRRX1, PRSS8, PSAP, PSEN1, PSPH, PTDSS1, PTDSS2, PTF1A, PTGDR2, PTGDS, PTGER1, PTGER2, PTGER3, PTGER4, PTGES, PTGES2, PTGES3, PTGIR, PTGIS, PTGS1,
PTGS2, PTH, PTH1R, PTHLH, PTK2, PTK2B, PTN, PTP4A3, PTPN1, PTPN11, PTPN14, PTPN6, PTPN9, PTPRB, PTPRC, PTPRN, PTPRN2, PTPRS, PTS, PTTG1, PXMP2, PYCARD, PYY, QKI, QTRT1,
RAB27A, RAB27B, RAB5C, RABGEF1, RABGGTA, RAD18, RAD23B, RAD51D, RAI1, RAMP1, RAMP2, RANBP10, RAP1B, RAPGEF1, RAPGEF3, RAPGEF4, RARG, RARRES2, RASA3, RASD1, RASGRF1, RASGRP2, RASIP1, RASSF5, RASSF9,
RB1, RB1CC1, RBFOX3, RBL1, RBM4, RBM4B, RBMS1, RBP1, RBP2, RBP4, RBP7, RC3H1, RCAN1, RCAN2, RDH10, RDH16, RDX, REG3A, REG3G, RELB, REN, RENBP, RET, RETN, RETREG3,
REV3L, RGN, RGPD1, RGS10, RGS16, RGS4, RGS7, RHAG, RHBDD3, RHBDF1, RHBDF2, RHCE, RHCG, RHEB, RHO, RIC1, RICTOR, RIGI, RIMS2, RIOX2, RIPK1, RIPK4, RIPPLY3, RLN1, RLN3,
RMI1, RNASE10, RNF10, RNF128, RNF169, RNF183, RNF213, RNF7, RNLS, ROBO3, ROBO4, ROR1, ROR2, RORA, RORC, RPE65, RPH3AL, RPL38, RPRD1B, RPS6, RPS6KA3, WHRN

Set: abnormal homeostasis
An anomaly in the processes involved in the maintenance of an internal equilibrium. (Human Phenotype Ontology, HP_0012337)
Link: http://www.informatics.jax.org/searches/Phat.cgi?id=MP:0001764
